Organism: Homo sapiens
Source: TransmiR v3, ChIP-seq

Level 1: binding at a predicted promoter (151):
hsa-mir-3180-4, hsa-mir-6511a-2, hsa-mir-3199-1, hsa-mir-4442, hsa-mir-3913-2, hsa-mir-3648-2, hsa-mir-639, hsa-mir-1276, hsa-mir-3193, hsa-mir-6736, hsa-mir-10393, hsa-mir-4434, hsa-mir-551a, hsa-mir-12121, hsa-mir-3917, hsa-mir-1296, hsa-mir-5692c-2, hsa-mir-1843, hsa-mir-1184-1, hsa-mir-92b, hsa-mir-9851, hsa-mir-1537, hsa-mir-10396a, hsa-mir-548as, hsa-mir-6859-2,
hsa-mir-9903, hsa-mir-5087, hsa-mir-1234, hsa-mir-1206, hsa-mir-1285-2, hsa-mir-146b, hsa-mir-1306, hsa-mir-1268b, hsa-mir-26a-1, hsa-mir-190a, hsa-mir-4642, hsa-mir-5188, hsa-mir-4666a, hsa-mir-4753, hsa-mir-1288, hsa-mir-3618, hsa-mir-6876, hsa-mir-6077, hsa-mir-10396b, hsa-mir-661, hsa-mir-6724-4, hsa-mir-7845, hsa-mir-3180-1, hsa-mir-1207, hsa-mir-3138,
hsa-mir-8057, hsa-mir-5089, hsa-mir-26b, hsa-mir-12136, hsa-mir-3650, hsa-mir-4440, hsa-mir-6833, hsa-mir-3188, hsa-mir-3161, hsa-mir-942, hsa-mir-129-2, hsa-mir-6132, hsa-mir-6880, hsa-mir-7112, hsa-mir-6505, hsa-mir-3674, hsa-mir-2355, hsa-mir-1244-1, hsa-mir-4779, hsa-mir-203b, hsa-mir-6529, hsa-mir-3678, hsa-mir-8089, hsa-mir-628, hsa-mir-10400,
hsa-mir-6770-2, hsa-mir-10397, hsa-mir-1183, hsa-mir-558, hsa-mir-12130, hsa-mir-3198-2, hsa-mir-4515, hsa-mir-10399, hsa-mir-320b-1, hsa-mir-579, hsa-mir-613, hsa-mir-1290, hsa-mir-6724-1, hsa-mir-1184-2, hsa-mir-3180-2, hsa-mir-3190, hsa-mir-3927, hsa-mir-10522, hsa-mir-3622a, hsa-mir-3648-1, hsa-mir-1205, hsa-mir-4669, hsa-mir-12132, hsa-mir-568, hsa-mir-5582,
hsa-mir-1302-10, hsa-mir-197, hsa-mir-452, hsa-mir-6773, hsa-mir-3143, hsa-mir-9898, hsa-mir-1281, hsa-mir-4444-1, hsa-mir-6090, hsa-mir-2467, hsa-mir-335, hsa-mir-564, hsa-mir-5693, hsa-mir-4796, hsa-mir-1302-2, hsa-mir-6831, hsa-mir-224, hsa-mir-3908, hsa-mir-8078, hsa-mir-4654, hsa-mir-12115, hsa-mir-3184, hsa-mir-6129, hsa-mir-10401, hsa-mir-548f-5,
hsa-mir-3915, hsa-mir-4441, hsa-mir-5584, hsa-mir-6889, hsa-mir-600, hsa-mir-6089-1, hsa-mir-4482, hsa-mir-4695, hsa-mir-12133, hsa-mir-1302-3, hsa-mir-3913-1, hsa-mir-556, hsa-mir-548o-2, hsa-mir-6724-2, hsa-mir-12127, hsa-mir-4514, hsa-mir-4713, hsa-mir-6724-3, hsa-mir-4522, hsa-mir-760, hsa-mir-3122, hsa-mir-5696, hsa-mir-670, hsa-mir-3180-3, hsa-mir-6516,
hsa-mir-4295

Level 2: binding at a promoter supported by high-throughput data (286):
hsa-let-7a-1, hsa-let-7d, hsa-let-7f-1, hsa-let-7g, hsa-let-7i, hsa-mir-101-1, hsa-mir-101-2, hsa-mir-103a-1, hsa-mir-107, hsa-mir-1182, hsa-mir-1204, hsa-mir-1226, hsa-mir-1238, hsa-mir-1248, hsa-mir-1255b-2, hsa-mir-1266, hsa-mir-1278, hsa-mir-1287, hsa-mir-1291, hsa-mir-1292, hsa-mir-1293, hsa-mir-1294, hsa-mir-1302-11, hsa-mir-1304, hsa-mir-1305,
hsa-mir-1343, hsa-mir-140, hsa-mir-148b, hsa-mir-151a, hsa-mir-15a, hsa-mir-16-1, hsa-mir-17, hsa-mir-1825, hsa-mir-186, hsa-mir-18a, hsa-mir-1909, hsa-mir-191, hsa-mir-1914, hsa-mir-193a, hsa-mir-19a, hsa-mir-19b-1, hsa-mir-203a, hsa-mir-20a, hsa-mir-2116, hsa-mir-22, hsa-mir-23a, hsa-mir-23b, hsa-mir-24-1, hsa-mir-24-2, hsa-mir-27a,
hsa-mir-27b, hsa-mir-2861, hsa-mir-2909, hsa-mir-3064, hsa-mir-30a, hsa-mir-30b, hsa-mir-30c-1, hsa-mir-30c-2, hsa-mir-30d, hsa-mir-30e, hsa-mir-31, hsa-mir-3116-1, hsa-mir-3120, hsa-mir-3121, hsa-mir-3127, hsa-mir-3128, hsa-mir-3130-2, hsa-mir-3146, hsa-mir-3150a, hsa-mir-3153, hsa-mir-3155a, hsa-mir-3157, hsa-mir-3173, hsa-mir-3175, hsa-mir-3189,
hsa-mir-3199-2, hsa-mir-32, hsa-mir-320a, hsa-mir-339, hsa-mir-33a, hsa-mir-340, hsa-mir-3613, hsa-mir-3614, hsa-mir-3615, hsa-mir-3651, hsa-mir-3653, hsa-mir-3657, hsa-mir-3658, hsa-mir-365b, hsa-mir-3662, hsa-mir-3671, hsa-mir-3677, hsa-mir-3679, hsa-mir-3680-1, hsa-mir-3680-2, hsa-mir-3684, hsa-mir-378j, hsa-mir-3912, hsa-mir-3936, hsa-mir-3939,
hsa-mir-3941, hsa-mir-3944, hsa-mir-3960, hsa-mir-3973, hsa-mir-423, hsa-mir-425, hsa-mir-4292, hsa-mir-4306, hsa-mir-4308, hsa-mir-4315-1, hsa-mir-4315-2, hsa-mir-4422, hsa-mir-4458, hsa-mir-4459, hsa-mir-4470, hsa-mir-4485, hsa-mir-4498, hsa-mir-4504, hsa-mir-4517, hsa-mir-4519, hsa-mir-4523, hsa-mir-4633, hsa-mir-4637, hsa-mir-4639, hsa-mir-4646,
hsa-mir-4647, hsa-mir-4651, hsa-mir-4655, hsa-mir-4668, hsa-mir-4672, hsa-mir-4676, hsa-mir-4680, hsa-mir-4685, hsa-mir-4687, hsa-mir-4688, hsa-mir-4720, hsa-mir-4722, hsa-mir-4723, hsa-mir-4725, hsa-mir-4728, hsa-mir-4741, hsa-mir-4742, hsa-mir-4745, hsa-mir-4751, hsa-mir-4755, hsa-mir-4761, hsa-mir-4762, hsa-mir-4774, hsa-mir-4782, hsa-mir-4799,
hsa-mir-4804, hsa-mir-491, hsa-mir-499a, hsa-mir-5000, hsa-mir-5006, hsa-mir-5008, hsa-mir-5047, hsa-mir-5096, hsa-mir-5192, hsa-mir-544b, hsa-mir-548ac, hsa-mir-548al, hsa-mir-548am, hsa-mir-548ar, hsa-mir-548au, hsa-mir-548d-1, hsa-mir-548e, hsa-mir-548j, hsa-mir-548k, hsa-mir-550a-2, hsa-mir-550a-3, hsa-mir-553, hsa-mir-555, hsa-mir-5581, hsa-mir-559,
hsa-mir-567, hsa-mir-5687, hsa-mir-5690, hsa-mir-5697, hsa-mir-576, hsa-mir-580, hsa-mir-581, hsa-mir-583, hsa-mir-586, hsa-mir-591, hsa-mir-601, hsa-mir-607, hsa-mir-6070, hsa-mir-6075, hsa-mir-6081, hsa-mir-612, hsa-mir-6125, hsa-mir-6133, hsa-mir-614, hsa-mir-616, hsa-mir-619, hsa-mir-621, hsa-mir-623, hsa-mir-625, hsa-mir-630,
hsa-mir-634, hsa-mir-636, hsa-mir-647, hsa-mir-648, hsa-mir-6501, hsa-mir-6508, hsa-mir-6511a-1, hsa-mir-6511b-2, hsa-mir-6514, hsa-mir-6515, hsa-mir-664a, hsa-mir-6721, hsa-mir-6726, hsa-mir-6732, hsa-mir-6735, hsa-mir-6739, hsa-mir-6740, hsa-mir-6741, hsa-mir-6743, hsa-mir-6745, hsa-mir-6751, hsa-mir-6755, hsa-mir-6762, hsa-mir-6766, hsa-mir-6769a,
hsa-mir-6770-1, hsa-mir-6770-3, hsa-mir-6775, hsa-mir-6776, hsa-mir-6780a, hsa-mir-6781, hsa-mir-6785, hsa-mir-6787, hsa-mir-6805, hsa-mir-6807, hsa-mir-6812, hsa-mir-6819, hsa-mir-6821, hsa-mir-6825, hsa-mir-6826, hsa-mir-6827, hsa-mir-6832, hsa-mir-6835, hsa-mir-6837, hsa-mir-6840, hsa-mir-6843, hsa-mir-6844, hsa-mir-6845, hsa-mir-6848, hsa-mir-6849,
hsa-mir-6859-1, hsa-mir-6859-3, hsa-mir-6861, hsa-mir-6866, hsa-mir-6868, hsa-mir-6871, hsa-mir-6877, hsa-mir-6879, hsa-mir-6882, hsa-mir-6888, hsa-mir-6892, hsa-mir-6894, hsa-mir-6895, hsa-mir-7106, hsa-mir-7110, hsa-mir-7111, hsa-mir-7114, hsa-mir-7150, hsa-mir-7161, hsa-mir-744, hsa-mir-762, hsa-mir-765, hsa-mir-769, hsa-mir-7706, hsa-mir-7851,
hsa-mir-7856, hsa-mir-7976, hsa-mir-8072, hsa-mir-8073, hsa-mir-8075, hsa-mir-8086, hsa-mir-922, hsa-mir-92a-1, hsa-mir-939, hsa-mir-940, hsa-mir-943

Transcription factor: INTS3 (integrator complex subunit 3)
